Organism: Drosophila melanogaster
Source: FlyBase phenotype annotations (phenotypic class, or the anatomical structure affected)

Genes whose perturbation gives this phenotype (5):
- Dll (Distal-less): Dll<17> (somatic clone) PMID:9303541
- dsh (dishevelled): dsh<1> PMID:8149913
- Ras85D (Ras oncogene at 85D): Ras85D<hs.M11.2> (ectopic) PMID:12204262
- RasGAP1 (Ras GTPase activating protein 1): RasGAP1<B2> PMID:1547500; RasGAP1<rI533> PMID:1547500
- S (Star): S<05671> PMID:12204262

Phenotype: mesothoracic tibial bract
Bract of the bristle of the distal region of the mesothoracic tibia.
Identifier: FBbt:00004387
Parent terms: is a bract; part of mesothoracic tibia
